GO term: phosphate:proton symporter activity
Species: Rattus norvegicus
Database: Gene Ontology annotations
Description: Enables the transfer of a solute or solutes from one side of a membrane to the other according to the reaction: phosphate(out) + H+(out) = phosphate(in) + H+(in).
Identifier: GO:0015317
Synonyms: phosphate ion carrier activity; phosphate:hydrogen symporter activity
Parent terms: is a phosphate transmembrane transporter activity; is a solute:proton symporter activity
Aspect: molecular function
Evidence codes: ISS sequence or structural similarity; NAS non-traceable author statement

Genes annotated directly (1):
- Slc25a3 (solute carrier family 25 member 3): enables, NAS PMID:2670944; ISS
